# FEZF2 (FEZ family zinc finger 2)

Organism: Homo sapiens
Source: ChEA3, GTEx co-expression library
Content: the 300 genes whose expression follows the factor's most closely across GTEx samples

Co-expressed genes (300):
KCNN1 NSMF ENTREP2 CNIH2 FXYD7 DGKZ CACNG8 HRK VXN NEUROD6 HSD11B1L CAMK2A LINGO1 ELFN2 RAPGEF4 SNPH DEAF1 NCS1 RASL10A KCNH3 JPH3 KCNK4 EPHA5 MAP3K10 NANOS3
MPPED1 CTXND1 LY6H CACNG3 RNF208 PLPPR5 SLC17A7 APC LHX2 TAFA1 SMIM45 FOXG1 NRG3 ADGRA1 B3GAT1 SEPTIN3 FAM81A SHANK1 KCNAB2 BBLN NPTXR OLFM1 ADGRB2 DPF1 AK5
CHN1 MMP17 GRIA3 C1QL2 BRSK1 SEMA6B SCN3B CTNNA2 BTBD2 MAP1A LMO4 PRKCG RUNDC3A DLG2 IDS CPNE6 CREG2 STUM PLPPR3 DOK6 PALM CAMK2N1 BRINP2 PACSIN1 CCDC85B
FGF13 DLGAP3 KIF5A SYN1 C2orf80 NELL2 CLEC2L PRKAR1B CTNND2 CABP1 GABRA3 CACNG7 LANCL2 RAB6B TFPT FDX2 ENC1 CABP7 PHF24 FKBP1B TTC9B NCAM2 CDK5 CCK PPP1R9B
VSTM2L FBXO41 SOHLH1 HS3ST4 PFN2 STMN3 CASKIN1 ZDHHC22 WSB2 PSD SEPTIN5 SLITRK1 CSPG5 AGAP3 SEZ6L KIF1A GNG3 SMIM10L2B PNMA8B ERC2 NRSN2 DSCAM ADGRB1 DPP10 PTER
SNTG1 PGBD5 FSD1 NALF1 CNIH3 C1orf216 SULT4A1 RAB3A ASIC2 NOS1AP SLC35F1 SERP2 PLPPR4 TAGLN3 LRRC4B ARNT2 YWHAH ICAM5 SMIM10L2A PDZD4 DLG4 COL26A1 CHST1 GRM7 STK32C
CDK5R1 PGM2L1 CA11 PPFIA2 MAPK10 KCTD16 STOML1 DRD5 CEND1 NECAB1 MCF2L2 ELAVL4 PHACTR3 ADAP1 BRINP1 FAM171B SNX32 LIMK1 ATCAY ABHD8 GRIN2B TNR NCAN KIF3C BCAN
PPP3R1 COPS9 CHCHD6 LINC01114 BEX5 SYN2 ASPNAT LINC02389 SCG3 CADM2 GDAP1L1 GABRA2 KCNC2 LYRM9 KCNIP3 CALM3 RTN3 BMERB1 MEIS3 FBLL1 NRCAM ARHGEF4 RIMS4 FAM107A CHRM1
BRD3OS KCNF1 TAFA2 C11orf87 MT3 LINC01234 TBR1 SNCB CBX6 PPP2R2B ASTN1 PANTR1 MAP2 GRIN2A MDGA2 MAPK8IP2 DLGAP1 GRIA1 CHRNB2 LIN28B-AS1 SERGEF NYAP1 KIF5C ATP6V1H DCLK2
GRIA2 SHISA7 RNF157 ARF3 GABBR2 ABR TUBB2A CDK5R2 AGBL4 LRFN2 PCDH19 SYP CSRNP3 AJAP1 CSMD1 TSPOAP1 STX1A CEP15 ATXN7L3 SYT17 BTBD9 PTPRD-DT NR2E1 ATP6V0E2 LRRC4C
SNAI3-AS1 PCDH9 SYT3 DLGAP2 COX6A1 FAM120A2P SLC39A12 KBTBD11 SYT5 ITPK1 PIN1 C2CD4C NOVA2 TPPP PNMA6A SERPINI1 NRSN1 PCYT1B LMTK3 LINC01122 ARL6IP1 GPM6A CCDC92 OMG SLC25A22
FAM168A ASPHD1 FAIM2 NPM2 SMIM29 LINC02123 TMEM160 POU3F3 PPP2R2C NF2 KCNQ3 GLRB MATK CNRIP1 DACH2 KCNV1 GNAO1 ARHGDIG AMZ1 NELL1 BAALC NETO1 LRRTM2 STOX1 APBA1
